regulation of cell cycle checkpoint
Homo sapiens, Harmonizome dataset GO Biological Process Annotations

Any process that modulates the frequency, rate or extent of cell cycle checkpoint. (Gene Ontology, GO_1901976)

Link: http://amigo.geneontology.org/amigo/term/GO:1901976
Set type: biological process
Association: gene-biological process associations from curated gene annotations
Measurement: association by literature curation

Genes (29):
- AKT1 (AKT serine/threonine kinase 1)
- ANAPC15 (anaphase promoting complex subunit 15)
- AURKA (aurora kinase A)
- CCAR2 (cell cycle and apoptosis regulator 2)
- CCNB1 (cyclin B1)
- CDK5RAP2 (CDK5 regulatory subunit associated protein 2)
- CRY1 (cryptochrome circadian regulator 1)
- CUL4A (cullin 4A)
- DDX39B (DExD-box helicase 39B)
- DUSP1 (dual specificity phosphatase 1)
- DYNC1LI1 (dynein cytoplasmic 1 light intermediate chain 1)
- FEM1B (fem-1 homolog B)
- GEN1 (GEN1 structure-specific endonuclease)
- HASPIN (histone H3 associated protein kinase)
- HSF1 (heat shock transcription factor 1)
- LCMT1 (leucine carboxyl methyltransferase 1)
- MAD2L1 (mitotic arrest deficient 2 like 1)
- NDRG1 (N-myc downstream regulated 1)
- PCID2 (PCI domain containing 2)
- PROX1 (prospero homeobox 1)
- RFWD3 (ring finger and WD repeat domain 3)
- RINT1 (RAD50 interactor 1)
- RNASEH2B (ribonuclease H2 subunit B)
- RPA2 (replication protein A2)
- THOC1 (THO complex subunit 1)
- THOC5 (THO complex subunit 5)
- TPR (translocated promoter region, nuclear basket protein)
- USP44 (ubiquitin specific peptidase 44)
- XRCC3 (X-ray repair cross complementing 3)
